Cell type: basal cell of epithelium of terminal bronchiole, lung
Species: Homo sapiens
Database: Human Reference Atlas ASCT+B tables
Located in: terminal bronchiole epithelium
Organ: lung
References: Heitzman, E. Robert, Bedros Markarian, Ira Berger, and Edwin Dailey. “The Secondary Pulmonary Lobule: A Practical Concept for Interpretation of Chest Radiographs.” Radiology 93, no. 3 (September 1, 1969): 507–12. https://doi.org/10.1148/93.3.507.; https://doi.org/10.1148/93.3.507; Lynne Reid. “The Secondary Lobule in the Adult Human Lung, with Special Reference to Its Appearance in Bronchograms.” Thorax 13, no. 2 (June 1, 1958): 110. https://doi.org/10.1136/thx.13.2.110.; https://doi.org/10.1136/thx.13.2.110

Gene markers (8):
CDH1 ELF3 EPCAM FXYD3 KRT5 NGFR TP63 TSPAN1

Protein markers (4):
- TP63 (tumor protein p63)
- NGFR (nerve growth factor receptor)
- TRPC6 (transient receptor potential cation channel subfamily C member 6)
- KRT5 (keratin 5)
